# ZFP1 (ZFP1 zinc finger protein)

Organism: Homo sapiens
Source: ChEA3, Enrichr query co-occurrence library
Content: the 300 genes that most often appear with the factor in gene lists submitted for enrichment analysis

Co-occurring genes (298):
NCOA3, EGR1, PDPK1, BHLHE40, POLR1B, HHAT, CTDSP2, LRIG1, PXDN, PRNP, HOOK2, PIGU, AURKB, TRAF3, ITM2C, MYC, CELSR1, POLR1G, CHD6, PKN1, DLEC1, SGK1, KLF9, DDR2, COLEC11,
TXNIP, DDIT4, HECA, KLF12, FOS, MRPS7, EFNA2, NR1D2, HOOK1, JUN, CHD9, PTP4A3, ARID5B, DUSP6, VSIG2, PIK3R1, SERPINB8, TSC22D1, PITRM1, FANCA, DNPEP, GNPDA1, B3GNT2, KLHL24, NRIP1,
ZFP36L2, CITED2, BTG2, FKBP5, SMAD7, MRTFA, ZFHX3, LPP, TBL1XR1, NFIA, TMPO, FEM1C, ZMYND8, DUSP12, CISD2, NCOA7, EPRS1, FZD9, KDM3A, RETREG1, RHOB, SSBP2, BRIP1, STMN1, DPYSL2,
SESN1, MXI1, ARL4C, SKIL, ID3, RBPJ, RRM2, ARRDC3, KLF10, SOAT2, TCF7L2, FOXN2, CDKN1A, FLNB, MELTF, IL6ST, ID2, SLC12A2, ENC1, SLC39A10, PDS5B, TIA1, GADD45A, SOCS2, PGAP3,
HSP90AA1, UBL3, SMIM29, ID1, PRKACB, MLF2, SLC7A5, OXR1, POLR2D, SGMS1, MKI67, SLC25A21, CDK6, MTF2, ZEB1, IRF2BP2, NFKBIA, MBNL2, S1PR1, TCF12, GADD45G, SRCAP, NEDD4L, PSAT1, TRIM24,
DUSP4, ZFP90, MIB1, CHD7, SMC2, KAT2B, LMNB1, GTPBP4, SATB1, NR4A1, CACNA1A, FOXP1, BIRC3, SOCS3, SP3, KPNA2, GADD45B, BCL2, CADPS2, KLF13, G2E3, AZIN1, ECT2, WEE1, CBFB,
REEP3, ZFP36L1, SLC38A2, CCN2, USP1, SOX4, NDRG1, DCK, CDKN1B, MAD2L1, HMGB2, SENP7, LCOR, BMPR2, NFE2L2, ETNK1, AEBP2, SIRT1, DEK, CIRBP, CDT1, BCLAF1, TOP2A, SP4, NREP,
ZNF148, PTP4A1, NABP1, KDM5B, VIM, CNN3, SNX10, NFAT5, BPTF, TFRC, STK39, CHEK2, CDC6, SCAMP1, CREBL2, PRKCSH, ZNF292, CFDP1, PGF, YWHAZ, TRPS1, BCL6, NR3C1, CXCR4, ZBTB10,
FOXO1, HMGB1, VEGFA, SMARCA2, MRPS12, SMAD3, PHLDB2, PLPPR3, SMC4, TINAGL1, HSF2, NFIL3, SLC38A1, ITPR1, MAPK6, CDK1, BBX, MORC3, IKZF2, DMTF1, FIGNL1, SFXN1, GRAMD2B, CD44, NUCKS1,
MBNL1, PLEKHA5, BCAT1, TSC22D3, ST6GAL1, MCM6, SET, ZZZ3, PGM2L1, ANLN, HSPA8, PATZ1, HIF1A, CBX5, ADD3, E2F2, NOCT, ASNS, PCDHB16, WSB1, ZMYND11, MCM3, ARHGAP29, CDC7, MSH2,
CD47, RGS2, MCL1, LPAR1, AKAP12, ZFP62, PDE4D, KLF6, ALCAM, GATD3, BCL3, SLC2A1, KATNAL1, KLF3, JUNB, ZMYM2, MCM2, SLC1A5, GARS1, UBLCP1, PABPC1, KMT5B, PBX1, NMD3, SINHCAF,
CCND1, UTP4, CKAP2, HBP1, LRRC58, MSH6, ETV5, RALGPS2, THBS1, CCNG2, EFNB2, PLK2, WDHD1, LGALS1, MATR3, NUDT21, ZHX2, MTSS1, ABAT, TGIF1, JARID2, CA2, PHGDH
